positive regulation of hippo signaling
Homo sapiens, Harmonizome dataset GO Biological Process Annotations 2023

Any process that activates or increases the frequency, rate or extent of hippo signaling. (Gene Ontology, GO_0035332)

Link: http://amigo.geneontology.org/amigo/term/GO_0035332
Set type: biological process
Association: gene-biological process associations from curated gene annotations
Measurement: association by literature curation

Genes (10):
- CORO7 (coronin 7)
- DLG5 (discs large MAGUK scaffold protein 5)
- TIAL1 (TIA1 cytotoxic granule associated RNA binding protein like 1)
- SRC (SRC proto-oncogene, non-receptor tyrosine kinase)
- ARRDC3 (arrestin domain containing 3)
- SOX11 (SRY-box transcription factor 11)
- IQCJ-SCHIP1 (IQCJ-SCHIP1 readthrough)
- FRMD6 (FERM domain containing 6)
- SCHIP1 (schwannomin interacting protein 1)
- FRMD1 (FERM domain containing 1)
